Periodic Paralysis (Finding)
Homo sapiens, Harmonizome dataset DisGeNET Gene-Disease Associations

Link: https://www.disgenet.org/browser/0/1/0/C1279412
Set type: disease
Association: gene-disease associations curated from genetic association studies
Measurement: genetic association by data aggregation from genome-wide association and other genetic association studies

Genes (17):
- KCNH2 (potassium voltage-gated channel subfamily H member 2)
- RYR1 (ryanodine receptor 1)
- PRKAB1 (protein kinase AMP-activated non-catalytic subunit beta 1)
- KCNJ2 (potassium inwardly rectifying channel subfamily J member 2)
- CACNA1S (calcium voltage-gated channel subunit alpha1 S)
- ABCB6 (ATP binding cassette subfamily B member 6 (LAN blood group))
- SCN4A (sodium voltage-gated channel alpha subunit 4)
- KCNJ18 (potassium inwardly rectifying channel subfamily J member 18)
- SLC4A1 (solute carrier family 4 member 1 (Diego blood group))
- MCM3AP (minichromosome maintenance complex component 3 associated protein)
- PRKAA2 (protein kinase AMP-activated catalytic subunit alpha 2)
- PRKAA1 (protein kinase AMP-activated catalytic subunit alpha 1)
- FAH (fumarylacetoacetate hydrolase)
- TBC1D24 (TBC1 domain family member 24)
- HLA-B (major histocompatibility complex, class I, B)
- KCNE3 (potassium voltage-gated channel subfamily E regulatory subunit 3)
- COL4A5 (collagen type IV alpha 5 chain)
